# MAP4K1 (mitogen-activated protein kinase kinase kinase kinase 1)

Organism: Homo sapiens
Source: KEA3, mentha library
Content: binding partners from mentha

Interacting proteins (36):
NCK1 FBXW8 SKP1 MAP3K7 MAP4K1 PDHA1 COPS5 LRRK1 SDHA CRKL HSP90AB1 ABL1 SRC PIK3R1 CARD11 SOD1 HCLS1 PLCG1 GRAP2 HSP90AA1 DBNL FYN MAP3K11 RBX1 H2AC8
CRK SPRY1 GRB2 PPP4C EGFR CUL7 FBXW7 BLNK HSD17B10 LAT TMEM101
